ZNF311 (Homo sapiens): relations recorded in curated interaction databases

ZNF311 interacts with ARHGAP24 (BioGRID) [PMID 36168627]; CENPB (IntAct/BioGRID) [PMID 28514442, 33961781]; GPALPP1 (IntAct/BioGRID) [PMID 28514442, 33961781]; GRB2 (IntAct) [PMID 17474147]; NAXD (BioGRID) [PMID 33961781]; NKTR (IntAct/BioGRID) [PMID 28514442, 33961781]; TRIM39 (IntAct/BioGRID) [PMID 28514442, 33961781].